Organism: Rattus norvegicus
Source: Rat Genome Database disease ontology annotations
Evidence codes: ISO sequence orthology; ISS sequence or structural similarity

Genes annotated directly (1):
- Kcnj1 (potassium inwardly-rectifying channel, subfamily J, member 1): ISO from CTD; ISO from OMIM; ISO from ClinVar PMID:10049979; 1 more

Disease: Bartter disease type 2
A Bartter disease that has material basis in homozygous or compound heterozygous mutation in the potassium channel ROMK gene (KCNJ1) on chromosome 11q24.
Identifier: DOID:0110143
Synonyms: BARTS2; Bartter syndrome type 2; Bartter syndrome type 2 antenatal; Hyperprostaglandin E syndrome 2; HYPOKALEMIC ALKALOSIS WITH HYPERCALCIURIA 2, ANTENATAL; KCNJ1-RELATED CONDITION
Parent terms: is a Bartter disease
